Human Cytomegalovirus Infection
Homo sapiens, miEAA, HMDD precursor

microRNAs (4):
hsa-mir-155, hsa-mir-200b, hsa-mir-200c, hsa-mir-21
